# RPS23

Organism: Homo sapiens
Source: Enrichr library huMAP
Set type: proteins that physically interact with the named protein or belong to its complex
Resource: http://proteincomplexes.org/

Genes (72):
ATP5F1A ATP5F1C BTF3 CANX EBNA1BP2 EEF1A1 EEF2 FAU FBL G3BP1 H1-1 H1-2 H1-5 HADHB HNRNPU HSP90AB1 IGF2BP1 MTHFD1 MYH7B NAP1L1 NOP58 NPM1 NSUN2 PES1 RPF2
RPL10 RPL10A RPL11 RPL12 RPL13 RPL14 RPL15 RPL21 RPL22 RPL22L1 RPL23A RPL27 RPL27A RPL3 RPL30 RPL34 RPL35 RPL36AL RPL39 RPL3L RPL6 RPL7 RPL7A RPLP0 RPLP2
RPS13 RPS14 RPS15 RPS15A RPS20 RPS25 RPS27 RPS27A RPS3 RPS3A RPS4X RPS5 RPS7 RPS8 RPS9 RPSA SLC25A5 SND1 SRP14 SRPK1 TUFM UBA52
